chemical compound accumulation: increased (episterol)
Saccharomyces cerevisiae S288C, Saccharomyces Genome Database phenotype annotations

Parent terms: is a chemical compound accumulation: increased

Genes whose perturbation gives this phenotype (4):
- APQ12 (Apq12p): null, classical genetics, permissive temperature (24°C), 3-fold increase relative to wt PMID:20016074
- BRR6 (Brr6p): conditional, classical genetics, reduced temperature (24°C), 4-fold increase relative to wt PMID:20016074; conditional, classical genetics, reduced temperature (24°C) PMID:26432634
- DAP1 (Dap1p): null, classical genetics PMID:17954932
- BRL1 (Brl1p): conditional, classical genetics, permissive temperature (24°C), similar results with brl1-2 PMID:26432634
